immunodeficiency 61
Xenopus laevis, Alliance of Genome Resources disease annotations

A B cell deficiency characterized by onset in early childhood of recurrent infections due to an intrinsic defect in the ability of B cells to produce antibodies that has material basis in hemizygous mutation in the SH3KBP1 gene on chromosome Xp22.12.

Identifier: DOID:0111999
Synonyms: AGMX2; IMD61; SH3KBP1-RELATED CONDITION; XLA2; X-linked agammaglobulinemia type 2
Parent terms: is a autosomal recessive disease; is a X-linked agammaglobulinemia; is a B cell deficiency
Evidence codes: IEA electronic annotation

Associated genes (2):
- sh3kbp1.L (SH3-domain kinase binding protein 1 L homeolog): implicated via orthology, IEA based on SH3KBP1 (Hsa)
- sh3kbp1.S (SH3-domain kinase binding protein 1 S homeolog): implicated via orthology, IEA based on SH3KBP1 (Hsa)
